Relations of Homo sapiens PIGF in curated interaction databases, through Pathway Commons

PIGF interacts with ACACA (BioGRID) [PMID 33961781]; AKAP9 (BioGRID) [PMID 33961781]; ANKRD13D (BioGRID) [PMID 33961781]; AQP6 (IntAct/BioGRID) [PMID 32296183]; CCNL2 (BioGRID) [PMID 33961781]; FYCO1 (BioGRID) [PMID 33961781]; GOLM1 (BioGRID) [PMID 33961781]; GPR152 (IntAct/BioGRID) [PMID 32296183]; HDAC6 (BioGRID) [PMID 33961781]; LYVE1 (IntAct/BioGRID) [PMID 32296183]; MANBAL (IntAct/BioGRID) [PMID 32296183]; MAX (BIND) [PMID 12808131]; MYC (BIND) [PMID 12808131]; PACSIN2 (BioGRID) [PMID 33961781]; PARN (BioGRID) [PMID 33961781]; PIGG (HPRD) [PMID 15632136]; PIGO (HPRD) [PMID 10781593]; PRKAR2B (BioGRID) [PMID 33961781]; SETD2 (BioGRID) [PMID 33961781]; SNX18 (BioGRID) [PMID 33961781]; SUPT5H (BioGRID) [PMID 33961781]; SUPT6H (BioGRID) [PMID 33961781]; TAF1 (BIND) [PMID 12808131]; TIMMDC1 (IntAct/BioGRID) [PMID 32296183]; TMEM130 (IntAct/BioGRID) [PMID 32296183].
PIGF interacts with TMEM14B (IntAct/BioGRID) [PMID 32296183]; TMEM86B (IntAct/BioGRID) [PMID 32296183]; UBE3A (BioGRID) [PMID 33961781]; WDHD1 (BioGRID) [PMID 33961781]; WDR89 (BioGRID) [PMID 33961781].
PIGF is in a complex with PIGG (IntAct) [PMID 14681455, 29484956, 32156170]; PIGO (IntAct) [PMID 14681455, 29484956, 32156170].